# GO0035725 sodium ion transmembrane transport

Organism: Mus musculus
Source: miEAA, miRWalk GO mature

microRNAs (24):
- mmu-let-7b-5p
- mmu-miR-124-3p
- mmu-miR-149-5p
- mmu-miR-15a-5p
- mmu-miR-17-5p
- mmu-miR-181a-5p
- mmu-miR-19b-3p
- mmu-miR-205-5p
- mmu-miR-223-3p
- mmu-miR-24-3p
- mmu-miR-26a-5p
- mmu-miR-297a-5p
- mmu-miR-301b-3p
- mmu-miR-30e-5p
- mmu-miR-324-3p
- mmu-miR-340-5p
- mmu-miR-34b-5p
- mmu-miR-362-5p
- mmu-miR-425-5p
- mmu-miR-451a
- mmu-miR-541-5p
- mmu-miR-758-3p
- mmu-miR-7b-5p
- mmu-miR-9-5p
